Organism: Homo sapiens
Source: miEAA, miRWalk GO mature

microRNAs (31):
hsa-miR-9-5p hsa-miR-193b-3p hsa-miR-484 hsa-miR-106b-5p hsa-miR-29b-3p hsa-miR-125b-5p hsa-miR-504-5p hsa-miR-30a-5p hsa-miR-7-5p hsa-miR-30c-5p hsa-miR-106a-5p hsa-let-7f-5p hsa-miR-200b-3p hsa-miR-19b-3p hsa-miR-215-5p hsa-miR-155-5p hsa-miR-296-5p hsa-miR-26b-5p hsa-miR-130b-3p hsa-miR-10a-5p hsa-miR-148b-3p hsa-miR-335-5p hsa-miR-34a-5p hsa-miR-365a-3p hsa-miR-1-3p
hsa-miR-148a-3p hsa-miR-222-3p hsa-miR-192-5p hsa-miR-31-5p hsa-miR-122-5p hsa-miR-208a-3p

microRNA set: GO0021854 hypothalamus development
